DisGeNET Gene-Phenotype Associations
Organism: Homo sapiens
Source: Harmonizome
Gene-phenotype associations sourced from curated repositories, GWAS catalogues, animal models and the scientific literature

Tissue Pain: TRPV4
Tyrosine Measurement: ASPG, MYEOV, PRODH
Fragmented Sleep: CSF2, FABP7, HCRTR1, LAMC2, REM1
Small Scrotum: BMP4, FARSB, PTPN11
  Apparently small scrotum for age. (Human Phenotype Ontology, HP_0030276)
Injected Eye: ATP1A3, CHRM3, DPEP1, GUSB, NELFE, TSPO
Retro-Ocular Headache: CSF3, GNRH1, IFNA2, IL6, OXT
Digestive Problem: FMR1
Circulation Problem: TLL1
Pre-Ictal Amnesia: PREP
Eye Problem: PDGFRB
Double-Layered Patella: SLC26A2
Heart Problem: CRP
Alcohol Sensitivity: FLG, UCP2, XRCC5
Kidney Problem: TBXT, VEGFA
Ocular Headache: CSF3, GNRH1, IFNA2, IL6, OXT
Dense Calvaria: HGSNAT, NAGLU, SGSH
  An abnormal increase of density of the bones making up the calvaria. (Human Phenotype Ontology, HP_0000250)
Cardiovascular Symptoms: COMT, DPYD, PNMT
Tubular Aggregates: DPAGT1, GFPT1
Localized Hirsutism: DYNC1H1, H3-3A
  Abnormally increased hair growth with a localized distribution. (Human Phenotype Ontology, HP_0009889)
Ocular Flutter: SLC35A2, SLC6A3
Slight Temperature: IL2
Localized Swelling: SERPING1
Cardiovascular Problem: AVP, PPARG
Localized Pain: CD38, TRPV1
Albinism, Yellow-Mutant: MITF, TYR
Oculocutaneous Albinism, Type Ii, Modifier Of: MC1R, TYRP1
Anti-Cyclic Citrullinated Peptide Antibody: BTNL2
Abnormal Iron Deposition In Mitochondria: ISCU
Elevated Hepatic Iron Concentration: BCS1L, CP, GLRX5, PIGA, STEAP3
Increased C-Peptide Level: HADH
